Organism: Pseudomonas aeruginosa PAO1
Source: Gene Ontology annotations
Aspect: molecular function
Evidence codes: IEA electronic annotation

Genes annotated directly (2):
- dipZ (thiol:disulfide interchange protein): enables, IEA
- PA2478 (thiol:disulfide interchange protein DsbD): enables, IEA

Further genes annotated to more specific terms (5):
ahpF, PA4170, trxB1, gor, trxB2

GO term: protein-disulfide reductase [NAD(P)H] activity
Catalysis of the reaction: protein-dithiol + NAD(P)+ = protein-disulfide + NAD(P)H + H+.
Identifier: GO:0047134
Synonyms: protein disulfide reductase (NAD(P)H) activity; protein-disulfide reductase (NAD(P)) activity
Parent terms: is a protein-disulfide reductase activity; is a oxidoreductase activity, acting on a sulfur group of donors, NAD(P) as acceptor
Child terms with annotated genes: thioredoxin-disulfide reductase (NADPH) activity (5)
